GO term: phosphotyrosine residue binding
Species: Xenopus laevis
Database: Gene Ontology annotations
Description: Binding to a phosphorylated tyrosine residue within a protein.
Identifier: GO:0001784
Parent terms: is a protein phosphorylated amino acid binding
Aspect: molecular function
Evidence codes: IEA electronic annotation

Genes annotated directly: enables, IEA (9):
bcar3.S sh2d3c.L bcar3.L sh2d3c.S cblc.S cblb.S cblb.L cbl.S cbl.L
